# negative regulation of epithelial cell differentiation involved in kidney development (GO:2000697)

Organism: Rattus norvegicus
Source: miEAA, GO Annotations indirect mature

microRNAs (5):
rno-miR-125a-5p rno-miR-132-3p rno-miR-290 rno-miR-338-3p rno-miR-664-3p
